# replication fork arrest

Organism: Homo sapiens
Source: Gene Ontology annotations
Aspect: biological process
Evidence codes: IBA biological aspect of ancestor; IDA direct assay

Any process that stops, prevents, or reduces the frequency, rate or extent of DNA replication by impeding the progress of the DNA replication fork. Replication fork arrest is one of the 'quality control' processes ensuring that DNA-dependent DNA replication occurs correctly. DNA replication fork arrest during DNA-dependent DNA replication is not known to occur outside of cases where a replication error needs to be prevented or corrected.

Genes annotated directly (3):
- SLFN11 (schlafen family member 11): involved in, IDA PMID:29395061
- TIMELESS (timeless circadian regulator): involved in, IBA
- TIPIN (TIMELESS interacting protein): involved in, IBA

Identifier: GO:0043111
Synonyms: negative regulation of DNA replication at replication fork barrier; replication fork blocking; replication fork stalling
Parent terms: is a DNA-templated DNA replication maintenance of fidelity; is a negative regulation of DNA-templated DNA replication
